Neural cells, Brain
Danio rerio, singleCellBase

Subtypes: Neural cells c0; Neural cells c1; Neural cells c10; Neural cells c11; Neural cells c12; Neural cells c13; Neural cells c14; Neural cells c15; Neural cells c2; Neural cells c3; Neural cells c4; Neural cells c5; Neural cells c6; Neural cells c7; Neural cells c8; Neural cells c9; Neurons; Neural crest 
Papers: A single cell transcriptome atlas of the developing zebrafish hindbrain | Neuron-glia interaction through Serotonin-BDNF-NGFR axis enables regenerative neurogenesis in Alzheimer model of adult zebrafish brain | Emergence of Neuronal Diversity during Vertebrate Brain Development
Tissue: Brain

Markers, PMID 32094115 (2):
- cyp26b1 (cytochrome P450 family 26 subfamily B member 1)
- hoxa2b (homeobox A2b)

Markers, PMID 32094115 (2):
- atoh1a (atonal bHLH transcription factor 1a)
- zic1 (zic family member 1 (odd-paired homolog, Drosophila))

Markers, PMID 32094115 (2):
- Barh1
- Ihx9

Markers, PMID 32094115 (2):
msx1b, zic1

Markers, PMID 32094115 (2):
Ibx1b, mki67

Markers, PMID 32094115 (2):
- gfap (glial fibrillary acidic protein)
- fzd7a (frizzled class receptor 7a)

Markers, PMID 32094115 (1):
- tfap2a (transcription factor AP-2 alpha)

Markers, PMID 32094115 (1):
- tfap2b (transcription factor AP-2 beta)

Markers, PMID 32094115 (1):
atoh1b

Markers, PMID 32094115 (1):
- Phoxa2a

Markers, PMID 32094115 (2):
- tal1 (T-cell acute lymphocytic leukemia 1)
- vsx1 (visual system homeobox 1 homolog, chx10-like)

Markers, PMID 32094115 (1):
- isl1a (ISL LIM homeobox 1a)

Markers, PMID 32094115 (1):
shha

Markers, PMID 32094115 (1):
- foxa (forkhead box A sequence)

Markers, PMID 32094115 (2):
- bmp5 (bone morphogenetic protein 5)
- nog1 (noggin 1)

Markers, PMID 32094115 (2):
vsx1, foxn4

Markers, PMID 32094115 (1):
- Slca3b

Markers, PMID 32094115 (2):
- cygb1 (cytoglobin 1)
- hoxd4a (homeobox D4a)

Markers, PMID 32094115 (1):
- dbx1a (developing brain homeobox 1a)

Markers, PMID 32094115 (2):
mki67, nusap1

Markers, PMID 32094115 (3):
- egr2b (early growth response 2b)
- epha4a (eph receptor A4a)
- mafba (MAF bZIP transcription factor Ba)

Markers, PMID 32094115 (1):
- mcm2 (minichromosome maintenance complex component 2)

Markers, PMID 32094115 (2):
otpa, pax2a

Markers, PMID 32094115 (2):
cryba1l1, prdx6

Markers, PMID 32094115 (3):
Neurogd4, neurog1, otpb

Markers, PMID 32094115 (2):
ascl1a zic1

Markers, PMID 32094115 (1):
rbp5

Markers, PMID 32094115 (1):
myca

Markers, PMID 32094115 (2):
- gata2a (GATA binding protein 2a)
- tal1 (T-cell acute lymphocytic leukemia 1)

Markers, PMID 32094115 (2):
- elavl3 (ELAV like RNA binding protein 3)
- neurod4 (neuronal differentiation 4)

Markers, PMID 32094115 (2):
- elavl4 (ELAV like RNA binding protein 4)
- gap43 (growth associated protein 43)

Markers, PMID 32094115 (2):
rbfox1 stmn2a

Markers, PMID 32094115 (2):
en2a, pax2a

Markers, PMID 32094115 (1):
- cdca8 (cell division cycle associated 8)

Markers, PMID 32094115 (1):
- dla (deltaA)

Markers, PMID 32094115 (2):
bmp5, nog1

Markers, PMID 32094115 (1):
- slc6a9 (solute carrier family 6 member 9)

Markers, PMID 32094115 (3):
neurog1, Ascl1b.1, neurod4

Markers, PMID 32094115 (2):
foxa, shha

Markers, PMID 32094115 (2):
- isl1a (ISL LIM homeobox 1a)
- nkx2.2a (NK2 homeobox 2a)

Markers, PMID 32094115 (1):
- atoh1a (atonal bHLH transcription factor 1a)

Markers, PMID 31905199 (2):
sypb, gap43

Markers, PMID 33068532 (1):
sox10

Markers, PMID 33068532 (1):
- sox19a (SRY-box transcription factor 19a)

Markers, PMID 33068532 (3):
gad2, elavl3, slc17a6b
